CSNK1G1
Homo sapiens, miEAA, miRTarBase mature

microRNAs (28):
hsa-miR-3611 hsa-miR-2113 hsa-miR-758-3p hsa-miR-93-5p hsa-miR-653-3p hsa-miR-4428 hsa-miR-1257 hsa-miR-19b-3p hsa-miR-222-3p hsa-miR-30c-5p hsa-miR-1208 hsa-miR-26b-5p hsa-miR-30d-5p hsa-miR-6760-3p hsa-miR-6837-3p hsa-miR-30a-5p hsa-miR-4747-5p hsa-miR-4420 hsa-miR-4533 hsa-miR-181b-2-3p hsa-miR-5010-3p hsa-miR-425-5p hsa-miR-181b-3p hsa-miR-30b-5p hsa-miR-30e-5p
hsa-miR-5192 hsa-miR-130b-3p hsa-miR-5196-5p
